Sema4D mediated inhibition of cell attachment and migration
Homo sapiens, Harmonizome dataset Reactome Pathways 2014

Link: http://www.reactome.org/PathwayBrowser/#/R-HSA-416550
Set type: pathway

Genes (8):
RHOA, RRAS, RND1, RAC1, MET, SEMA4D, ARHGAP35, PLXNB1
